Organism: Mus musculus
Source: Enrichr library Allen Brain Atlas
Set type: genes expressed above or below the brain average in a brain structure
Resource: http://www.brain-map.org/

Up-regulated or higher (301):
Abca4, Abca9, Acaa2, Acadsb, Ace, Adam7, Adcy5, Adgrf4, ADH1C, Adora2a, Ak7, Mak, Alpl, Ankrd44, Ap4m1, Apoe, Aqp1, Arhgap10, Arhgap28, Arhgap42, Awat2, B9d1, Bahcc1, Bcl11b, Bhlhe23,
C17ORF97, C1ORF115, C1ORF189, C1ORF192, C20ORF96, C2cd2l, C2ORF40, C7ORF34, Ca11, Ca9, Cab39l, Calb1, Capsl, Ccdc180, Ccdc78, Ccl25, Ccna2, Ccnd2, Ccnd3, Ccnl1, Cd209a, Cd4, Cd63, Cd9, Cd93,
Cdc42ep3, Cdhr4, Cfap100, Cfap65, Cfd, Chmp1b, Chrna10, Ckap2, Cldn1, Cldn2, Clec4d, Clic6, Col6a1, Col9a3, Corin, Cox18, Cpne5, Crabp1, Crhr2, Crls1, Crybg3, Crym, Csf3, Csrp2, Ctps1,
Ctsc, Cxcl12, Dapp1, Ddah1, Dgat2, Dlec1, Dlx6, Dnai4, Dnali1, Dpep1, Drc11, Drd1, Drd2, Dsg2, Dynlrb2, Dynlt4, Ecel1, Edn1, Efhc1, Egfr, Elovl7, Enkur, Ephx1, Epo, Ergic2,
Esr2, Ezr, F13a1, F5, Fbxl13, Flrt3, Folr1, Foxj1, Frmpd2, Fxyd3, Fyb2, Fzd4, Gabrr1, Gfer, Gnal, Gnat3, Gnb4, Gng7, Got1l1, Gpr6, Gpr83, Gpr88, Gprin3, Gpx8, Grk5,
Ngb, Gucy1a1, Hao1, Hfm1, Hnrnph3, Htr1b, Hydin, Idh2, Il10ra, Il36a, Inf2, Inmt, Itga5, Itgam, Ivns1abp, Katna1, Kcna4, Kcna5, Kcnab1, Kcnip2, Kcnj2, Kcnmb1, Kcnq5, Kdm3a, KIAA1211L,
KIAA2018, Kif9, Kl, Lca5l, Leng8, Limd1, Lingo3, LOC101929327, LOC101929469, Lpo, Lrp2, Lrrc23, Lrrc36, Lrrc46, Lrrk2, Ly6g5b, Mad2l2, Magel2, Man1a, Marchf9, Med16, Mefv, Mfrp, MGC50722, Mgmt,
Mki67, Mlf1, Moxd1, Mr1, Mrpl41, Msx2, Musk, Mycbp, Myo7a, Naaa, Nid2, Npl, Nxn, Odad1, Or4k5, OR51T1, Or6k2, Osbpl8, Osr2, Pabpc4l, Palmd, Pbxip1, Pcolce, Pcolce2, Pde10a,
Pdlim4, Pdyn, Plekha7, Plekhb1, Plekhg2, Plk2, Pltp, Pnp, Postn, Ppp1r2, Ppp3ca, Prc1, Prlr, Ptpn5, Ramp3, Rarb, Rarres2, Rasd2, Rbm47, Rbp1, Rcn1, Rdh5, Rem2, Rgs2, Rgs20,
Rgs9, Ric8b, Ripk4, RNASET2, Zfp36, Rptn, Rrm2, Rspo1, S100a13, S1pr1, Sack1b, Saxo2, Saxo4, Serpina9, Serpinh1, Sesn2, Slc22a2, Slc2a1, Slc9a3, Slco1c1, Smpd3, Snip1, Sorbs3, Sox4, Sox8,
Spag16, Spata18, Spata22, Spice1, Spock3, St18, Steap1, Steap4, Stk26, Strn, Syt6, Taar2, Taar9, Tacr1, Tbc1d8, Tceal7, Tekt1, Thbs4, Tifa, Tm4sf1, Tmem131l, Tmem237, Tmem52, Tmtc4, Tnfsf13,
Tomm70a, Traip, Triap1, Trim72, Trip6, Trpc4, Trpm3, Trpv4, Ttc16, Ttc21a, Ttll8, Ttr, Ubxn10, Vim, Vit, Vwa3a, Wdr86, Wfdc9, Wfs1, Whrn, Zbtb20, Zc3h12d, Zdhhc4, Zdhhc7, Zswim5,
Zswim6

Down-regulated or lower (300):
Aard, Abhd8, Abt1, Acaca, Actr10, Ada, Adamtsl4, Aimp2, Alg1, Alg2, Amph, Ankrd34a, Ap3m1, Apba1, Aplnr, Arhgdig, Arhgef1, Arhgef37, Arl4c, Arl5a, Armcx3, Asb6, Atl3, Atp5if1, Atp6v1a,
Aurkb, Azin1, B4galt5, Bend5, C10ORF11, C10ORF88, C12ORF42, C14ORF37, C17ORF67, C17ORF80, C19ORF43, C19ORF60, C1qtnf3, C20ORF24, C2ORF68, Cbr1, Ccl22, Ccs, Cd34, Cdk16, Cds2, Cdyl2, Cep250, Cfi, Chchd1,
Cip2a, Cited1, Cldn10, Clint1, Clybl, Cnot4, Cnr2, Coil, Col11a1, Comtd1, Copa, Cradd, Csnk2b, Ctnnbip1, Cyb5b, Daxx, Dcdc2a, Dgcr2, Dgkq, Dnaja1, Dok5, Dpy19l4, Dpysl4, Dtx1, Dus1l,
Dync1i1, Efcab7, Eif1ad, Eif2b4, Eloc, Eml4, Enox2, Ergic1, Esrp2, Exog, Fam162a, Fam168b, Fam47c, Fgb, Fibin, Fignl1, Fkbp3, Fundc1, Gab2, Gale, Galnt1, Galnt4, Gas1, Gas2l3, Gask1a,
Gdf2, Gja8, Glb1, Gle1, Glrx, Gnas, Gnl3, Gnptab, Gon4l, Gpr18, Gsc, Gtf2a2, Gtf2b, Hapln4, Hax1, Hdac10, Hectd2, Herc2, Hlcs, Hmox2, Idi1, Idnk, Igsf21, Il5, Ints8,
Invs, Irak4, Katnb1, Kcnu1, KIAA0196, KIAA0586, Klc2, Ksr1, Ldhd, Lig1, Lipg, Lman2, LOC100129361, Lrrc24, Lrrc49, Lrrn4cl, Lynx1, Lysmd3, M6pr, Mad2l1, Mafg, Map2k2, Map4k1, Mapk9, Mast1,
Mastl, Med12l, Mef2b, Mfsd6, Mlx, Mmaa, Mpl, Mrpl32, Mrpl35, Mrpl37, Mrpl4, Mrpl47, Mrps22, Mrps34, Msh2, Msh6, Mybpc2, Naa20, Ncoa7, Ndufaf2, Nfil3, Nfkbie, Ngdn, Nop53, Nox3,
Npvf, Nr1i3, Nrbp1, Nudcd3, Nynrin, Osbpl6, Patz1, Pcdhac1, Pcyt1b, Pdk3, Pdss1, Pgghg, Pigc, Pin4, Pip4p1, Pip4p2, Pir, Pitrm1, Plcxd2, Plscr3, Pms2, Polr3k, Pomp, Pou4f3, Ppm1a,
Ppm1g, Ppp2r2b, Ppp2r5e, Prdm6, Prelid3b, Prmt7, Proc, Prune2, Psmb1, Psmd4, Psme3, Pstk, Rab43, Rap2c, Rc3h1, Rnf115, Rnpepl1, Rnps1, Rusc2, Rxylt1, Sack1h, Sav1, Sc5d, Sdhaf3, Sec11c,
Sec16a, Senp1, Septin14, Serac1, Sfn, Sirt3, Skap1, Slbp, Slc25a46, Slc38a12, Slc38a7, Slc5a1, Slc5a11, Snap91, Snph, Snrnp25, Snrnp48, Snrpd2, Snx12, Sord, Spata20, Spata7, Srp68, St3gal3, St8sia5,
Stk3, Stk35, Stmn3, Stxbp1, Sucnr1, Syt13, Szt2, Taf9b, Tagln2, Tbc1d19, Tcerg1, Tead2, Thap1, Tm6sf1, Tmem117, Tmem128, Tmem135, Tmem143, Tmem192, Tmem9b, Tmprss11d, Tmprss11f, Tnfrsf21, Tollip, Traf3ip3,
Trappc4, Trmt112, Trmt6, Tsc22d4, Tspan17, Ttc4, Ube2v1, Ubxn2a, Uchl5, Unc13d, Usp16, Usp36, Usp8, Vash1, Vmo1, Vps16, Wipi2, Wiz, Zfp3, Zfp354c, Zfp42, Zfp622, Zfp770, Zfyve19, Zg16

Gene set: Bed nuclei of the stria terminalis, posterior division, strial extension
